Organism: Homo sapiens
Source: Harmonizome dataset GO Biological Process Annotations 2015
Set type: biological process

Genes (42):
OXSR1, ACVR1B, LMTK2, ACVR1, MARK2, MAP3K12, CHEK1, CAMK2D, BCL2, VRK1, PRKACA, CDK1, MAPK1, CAD, MTOR, MYLK2, HASPIN, MAPK8, PRKCA, MAP3K10, PRKCB, PDPK1, HIPK3, PKN1, HIPK2,
TNKS, GRK2, STK39, CDK5R1, TGFBR1, MYO3B, TGFBR2, DYRK1A, PRKCD, CLK1, WNK1, MYO3A, NLK, DCAF1, TAF1, LRRK2, CDK5

Set: peptidyl-threonine phosphorylation
The phosphorylation of peptidyl-threonine to form peptidyl-O-phospho-L-threonine. (Gene Ontology, GO_0018107)
Link: http://amigo.geneontology.org/amigo/term/GO:0018107
